cold-induced sweating syndrome 2
Homo sapiens, Rat Genome Database disease ontology annotations

A cold-induced sweating syndrome that has material basis in compound heterozygous mutation in the CLCF1 gene on chromosome 11q13.

Identifier: DOID:0080330
Synonyms: CISS2; Crisponi/cold-induced sweating syndrome 2
Parent terms: is a cold-induced sweating syndrome
Evidence codes: IAGP association of genotype and phenotype

Genes annotated directly (1):
- CLCF1 (cardiotrophin like cytokine factor 1): IAGP from OMIM
